AHR (aryl hydrocarbon receptor)
Homo sapiens, ChEA3 tissue library, innate immunity

Content: genes co-expressed with the factor in samples of this tissue

Co-expressed genes (300):
CMTM6, IL13RA1, CREBL2, MAP3K1, DSE, PTPRJ, IQGAP1, GRK3, SPG11, MOB1A, HPS5, ATXN1, DPYD, RIC1, DENND1B, PTPRC, TRAPPC10, C9orf72, ARL6IP5, PARP4, ZEB2, WIPF1, ZBTB38, CYTH1, DAPK1,
PICALM, ATP10D, JAK1, KLF11, SNX14, AP3B1, AGFG1, MTMR10, DMXL2, HACD2, DOCK2, BMAL1, RAB8B, CEP350, GLS, EEIG2, CD86, TRPS1, PRKD3, ST3GAL1, ZFAND5, SMCR8, AHNAK, SRGN, ITPRIPL2,
VPS54, SLC44A1, NCOA3, ERAP1, HOMER2, FOXN3, DOCK11, CYTIP, CLIC2, AKAP13, CSF2RB, CRYBG1, DOCK10, NEK7, SGK3, ITPR2, ZNF736, ELF1, LPP, SLC25A30, RAB10, YPEL2, CHUK, H6PD, STAT5B,
STK4, RNF169, HIPK3, EFCAB14, WASHC4, DSC2, RFFL, ARHGAP31, ST8SIA4, VMP1, SSH1, FOXN2, RP11-225N10.3, FGL2, EFR3A, ANO6, NEU3, ZDHHC20, SWAP70, WAPL, NFIL3, BLTP3B, BLTP2, NBPF19, ERCC6,
RASSF3, ATF6, LCP1, DPP9, EDEM1, UBE2W, REL, GNA13, SOAT1, LY75-CD302, CLEC7A, BNIP2, HECA, TRIP12, NUP98, MBNL1, KDM2B, FBXO33, SLC8A1, MAN1A1, SPOPL, SOS2, ACAP2, TANK, TRAPPC11,
MAT2B, GOLGA8H, TIAM1, TLR1, BMP2K, NIBAN1, CSF2RA, BIRC6, KLF13, ATL3, MORC3, AUH, IL6ST, TMX2P1, IFNK, CAST, ADPGK, PTGER4, AFF1, TBC1D8, SETX, CLINT1, MAP2K4, HLA-DPA1, RP11-315D13.1,
PLCL2, CD46, NUFIP2, RBMS1P1, SNX29, ZNF805, RAPGEF1, AKAP10, FOXJ2, HIF1A, ARHGAP18, PPP1R3D, SPINT2, BMAL2, MOCOS, FBXL3, HLA-DRA, TMEM123, KLHL2, NAIP, WDR33, ZNF808, PRDM1, ATP11C, ADCY7,
CHFR, KIF13A, GSAP, ZDHHC7, NCKAP1L, MYH9, ASAP1, PPFIBP2, KHNYN, PHACTR2, STXBP5, OTUD1, MCM9, MTMR6, ETV6, ASXL2, RP11-162P23.2, PTPRE, ZBTB34, RNF111, TFEC, ARHGAP10, FAM91A1, LY75, CCNH,
AFTPH, MAOA, KLF6, GOLGA8K, FLII, IKBKB, KIAA1671, SCYL2, NOTCH2, EHBP1L1, TMEM165, CD74, NCOA4, DOCK4, DICER1, RAD23B, SEPSECS, VCPIP1, IRAK3, SLC71A2, EMB, GLUL, ARFGEF2, RP11-49I11.2, BACH1,
CD53, LRRFIP1, TXNIP, RNFT1, AC002543.2, ZDHHC18, ZNF124, SLC30A4, TGFBR2, PPTC7, ACTR3, ARSB, FMN1, PKD2, LRRC37A15P, CYRIB, ANKRD13A, PRRG4, HBP1, MARCHF1, YPEL5, ZZEF1, STAT6, SAMSN1, RP11-631M6.3,
CEP120, SP3, RP11-272L13.4, SLC6A6, EXOC1, SLK, ETV3, PIGCP1, SLC25A24, RUNX1, IFNGR1, ZNF800, TRAPPC8, PRKAA1, NAAA, RAB31, SLC7A11, IL17REL, LRRC8C, ZSWIM6, TMED5, CD1E, UBN1, WDR7, SPPL2A,
CACUL1, RP5-850E9.3, MAN2A1, MYO1C, ILRUN, CISH, PDCD1LG2, NECAP2, VAMP7, TPP2, TCP11L1, OSTF1, UEVLD, KDM5A, WDFY4, ZMYM6, PITPNM1, AL034550.1, TBC1D2B, MTHFD2, MXD1, ROCK1, EXOC8, ADAMTSL4, INO80
